RBFOX1
Homo sapiens, miEAA, miRTarBase mature

microRNAs (15):
hsa-let-7b-5p, hsa-miR-1305, hsa-miR-153-5p, hsa-miR-30a-5p, hsa-miR-3157-5p, hsa-miR-4691-3p, hsa-miR-4753-3p, hsa-miR-4768-5p, hsa-miR-498-5p, hsa-miR-562, hsa-miR-627-3p, hsa-miR-6809-3p, hsa-miR-6832-3p, hsa-miR-6833-3p, hsa-miR-935
